Organism: Caenorhabditis elegans
Source: WormEnrichr library GO Biological Process AutoRIF Predicted zscore
Set type: genes predicted for the term from their co-expression with genes already linked to it

Genes (200):
abts-3, ace-2, acy-1, acy-3, aex-3, apa-2, arcp-1, atgp-1, B0198.3, bam-2, bug-1, C34F6.10, camt-1, cca-1, ccb-1, cdh-1, cest-19, cfi-1, che-12, che-3, cla-1, clip-1, cpna-5, cst-2, daf-5,
daf-8, deb-1, dep-1, dgk-1, dgk-3, dip-2, dlk-1, dnbp-1, dyc-1, dyn-1, dys-1, egl-10, egl-19, egl-2, egl-30, egl-8, exc-7, F26F12.3, F28C1.3, F28E10.1, F32B5.7, F33G12.6, F39C12.1, F43B10.1, feh-1,
fln-2, fmi-1, fmil-1, frm-3, frm-7, gap-1, gbb-1, gei-8, gfrl-1, gpcp-1, grk-2, H11E01.3, hda-4, hif-1, hlb-1, ilcr-1, inx-1, inx-10, jac-1, jnk-1, jph-1, K05F1.6, K09F5.6, kcc-2, kin-1,
kin-2, kin-29, klc-2, klp-4, kpc-1, lad-2, let-526, lev-10, lin-14, lin-17, lin-2, lin-59, lrk-1, lst-6, M02E1.1, madd-2, magi-1, max-1, mca-3, mef-2, mgl-2, mig-38, mig-39, miz-1, mlk-1,
mpz-1, myrf-2, nca-2, nep-11, nep-2, nep-21, nhr-1, nlg-1, nlr-1, nrx-1, olrn-1, pac-1, par-1, pat-2, pde-1, pde-4, pde-6, pdfr-1, pitp-1, plc-1, plx-1, plx-2, pry-1, ptp-1, ptp-3,
qui-1, rbc-1, rbf-1, rgs-6, rhgf-1, rig-3, rig-6, rpi-2, rpm-1, rpy-1, sad-1, sem-4, shn-1, slo-1, sma-9, spc-1, spv-1, sup-37, syd-1, syg-1, T04C9.1, T13H5.1, T23F2.2, T28D6.4, tag-278,
ten-1, tmc-1, tmem-24, toe-4, tom-1, tpa-1, tub-2, twk-2, twk-39, uig-1, unc-10, unc-103, unc-104, unc-105, unc-13, unc-14, unc-16, unc-18, unc-2, unc-31, unc-33, unc-36, unc-41, unc-44, unc-49,
unc-53, unc-68, unc-7, unc-70, unc-73, unc-77, unc-79, unc-80, unc-82, unc-83, unc-9, vab-10, W03G11.4, W06H8.6, wdfy-3, wdr-62, Y39G10AR.11, Y43F8C.3, Y54G2A.26, Y64G10A.7, zag-1, ZC190.4, zfh-2, zfp-1, zoo-1

Set: positive regulation of protein catabolic process (GO:0045732)
